# Spinocerebellar ataxia with axonal neuropathy type 1

Organism: Homo sapiens
Source: Orphanet rare diseases and associated genes

Spinocerebellar ataxia with axonal neuropathy type 1 is a rare, genetic neurological disorder characterized by a late childhood onset of slowly progressive cerebellar ataxia. Initial manifestations include weakness and atrophy of distal limb muscles, areflexia and loss of pain, vibration and touch sensations in upper and lower extremities. Gaze nystagmus, cerebellar dysarthria, peripheral neuropathy, stepagge gait and pes cavus develop as disease progresses. Cerebellar atrophy (especially of the vermis) is present in all affected individuals. Additional reported manifestations include seizures, mild brain atrophy, mild hypercholesterolemia and borderline hypoalbuminemia.

Associated genes (1):
- TDP1 (tyrosyl-DNA phosphodiesterase 1): disease-causing germline mutation(s), PMID:20301284

Identifier: ORPHA:94124
Parent terms: is a Genetic peripheral neuropathy; is a Autosomal recessive cerebellar ataxia due to a DNA repair defect
